Organism: Homo sapiens
Source: MSigDB 2026.2.Hs, GO biological process

Members (10):
CCDC39, CCDC40, CFAP53, DNAAF1, DNAAF11, DNAAF19, NPHP3, ODAD4, OFD1, RFX3

Gene set: GOBP_EPITHELIAL_CILIUM_MOVEMENT_INVOLVED_IN_DETERMINATION_OF_LEFT_RIGHT_ASYMMETRY
epithelial cilium movement involved in determination of left/right asymmetry
Exact source: GO:0060287
